ELK3 (ETS transcription factor ELK3)
Homo sapiens, ChEA3 tissue library, other lower GI

Content: genes co-expressed with the factor in samples of this tissue

Co-expressed genes (300):
LRRC8C, AKT3, KLHL5, BICC1, MYO5A, DSE, GPR137B, NHSL2, TMEM47, CTHRC1, GNB4, SNX18, ATP6V1C1, SH2B3, GOLM2, CLMP, ARHGAP31, CEP170, CYP2U1, PALM2AKAP2, DOCK11, TANC2, SYT11, BMPR2, DGKI,
FRMD6, PTPN21, PANX1, EHBP1, DDR2, RUNX2, TANC1, ITGB3, WIPF1, LGALS8, ASPH, CSGALNACT2, LATS2, WWTR1, ABL2, LPCAT2, ATP10D, FRY, MTMR6, MTMR2, ASAP2, WASHC5, DIPK1A, TPM4, RECK,
RNF145, PIP4P2, CLIC4, CCN4, PLSCR4, GSK3B, FBXW11, CAV2, HIVEP2, TAOK1, EML1, NAV1, ADAM9, ITGB1, ADAM17, CDK14, FGF2, DRAM1, RAP2C, DLC1, DOCK4, SNTB1, RIC1, MEF2A, RAB23,
TXLNB, ITGAV, MBNL1, RAI14, LRCH2, HYCC1, RIN2, TTBK2, MDFIC, SRGAP2, CSNK1A1, ARHGAP24, ZNF697, SACS, FILIP1L, STARD13, SEL1L, HS3ST3B1, ETS1, RAB8B, KLF12, ANKRD40, RND3, AFAP1L1, TEAD1,
RGMB, MYO1B, DCUN1D3, PKD2, KCTD20, ITFG1, KLHL42, PHLDA1, FAM220A, CD109, WDFY1, RHOQ, ANTXR2, PLEKHA2, SRGAP2B, SMURF2, CUL4B, EDEM1, CBL, NIN, APBA1, SPIRE1, KPNA1, TSPYL5, SGCE,
ITPRIPL2, AC093616.4, SOCS5, STX6, WDR26, FGF7, XPOT, TAB2, MAML2, GPATCH2L, INHBA, SNRK, ANKRD28, TNFRSF10D, ADO, PHTF2, SCN8A, ASAP1, CCDC50, FLI1, GNA13, TSC22D2, NRP2, TNFSF4, UBASH3B,
CTTNBP2NL, PDGFC, SEPTIN2, ZKSCAN8, GPR176, ACVR1, CDK17, CDC42BPA, WDR47, DUSP10, USP31, SULF1, CSRNP2, MICAL2, ZDBF2, SEPTIN10, OSMR, NUAK1, FAM171B, ROBO1, NIBAN1, RNF38, ADGRF5, USP32, ABCA9,
GNG2, KLF7, GIT2, FZD4, FCHSD2, FSTL1, CEP120, COL12A1, PAK2, TMOD2, NEK7, LAMC1, DPYSL2, LOX, TNFRSF10B, ZNF521, PDGFD, PPP3CB, SCD, ANKIB1, AFF4, GYG1, MFSD1, CFL2, ATP8B4,
KIAA1549L, HSPA12A, NAB1, CREB1, SLC71A1, OSTM1, MIA3, SLC22A15, STRN, RBPJ, EIF2AK3, MOB1A, CAMSAP2, SLC9A9, LNPK, RUNX1, BACE1, DIP2C, SLC36A4, RAB11FIP2, PSD3, TWSG1, TRIM44, BNC2, HTR2B,
TAF5L, ASXL2, MAP4K5, NSMAF, UHRF2, FMNL3, PTGFR, RBMS1, LL22NC03-80A10.6, IRS1, RNF217, IDS, SPTLC1, C2CD2, EFCAB14, PDE4B, PPP3R1, MCFD2, FERMT2, ACBD3, CDV3, GREM1, PHLDB2, ESYT2, CACNA2D1,
APBB2, KPNA4, SERPINB8, DUXAP8, MEX3C, ZBTB2, EXOC6B, DOCK1, COL5A2, NFAT5, FEM1B, SRGAP2C, PRKAR1A, MFAP3, KCNA3, EDIL3, CLIP4, TNKS2, ACTR3, YWHAQ, ELL2, CEMIP, SEPTIN11, DESI2, VEGFC,
MOSMO, ZBTB21, TGFBR2, ZNF281, CDC27, BNIP2, KLF11, RYK, JCAD, SLC7A6, CD47, TRPA1, UBQLN2, RNF169, RANBP9, DOCK10, PIK3CA, CACNA1C, SLC9D1, EFR3A, PDCD1LG2, MANBA, DMXL2, MINAR1, POLR2M
